# integral component of presynaptic ER membrane

Organism: Homo sapiens
Source: SynGO expert annotations, shown on human orthologs

Genes annotated directly (1):
- ITPR3 (inositol 1,4,5-trisphosphate receptor type 3): (Intact tissue, Antibody, Electron Microscopy) PMID 10096607

Parent terms: under presynaptic ER membrane
